Organism: Mus musculus
Source: Rat Genome Database disease ontology annotations
Evidence codes: IEP expression pattern; IMP mutant phenotype; ISO sequence orthology

Genes annotated directly (15):
- Ccl2 (C-C motif chemokine ligand 2): IEP PMID:12707338
- Cr2 (complement receptor 2): exacerbates, IMP PMID:19388171
- Cftr (CF transmembrane conductance regulator): treatment, IMP PMID:23749967
- Ptpn11 (protein tyrosine phosphatase, non-receptor type 11): IEP PMID:31782850
- Son (Son DNA binding protein): IMP PMID:34883209
- Rnasel (ribonuclease L (2', 5'-oligoisoadenylate synthetase-dependent)): IMP PMID:23913960
- Cd8a (CD8 subunit alpha): IEP PMID:28355204
- Hbb-b1 (hemoglobin, beta adult major chain): severity, ISO PMID:38296292
- Mir21a (microRNA 21a): ameliorates, IMP PMID:27448447
- Nrg1 (neuregulin 1): IEP PMID:19362585
- Il33 (interleukin 33): IEP PMID:28401938
- Mavs (mitochondrial antiviral signaling protein): treatment, IMP PMID:31461653
- Clk1 (CDC-like kinase 1): IMP PMID:34883209
- Cdkn1b (cyclin dependent kinase inhibitor 1B): IMP PMID:20081832
- Cd274 (CD274 antigen): ISO PMID:24187568

Further genes annotated to more specific terms (125):
- Abo (ABO, alpha 1-3-N-acetylgalactosaminyltransferase and alpha 1-3-galactosyltransferase)
- Ace2 (angiotensin converting enzyme 2)
- Aicda (activation-induced cytidine deaminase)
- Apol6 (apolipoprotein L 6)
- Atf3 (activating transcription factor 3)
- Atm (ataxia telangiectasia mutated)
- Btk (Bruton agammaglobulinemia tyrosine kinase)
- C3 (complement component 3)
- Casp1 (caspase 1)
- Cat (catalase)
- Ccl11 (C-C motif chemokine ligand 11)
- Ccl28 (C-C motif chemokine ligand 28)
- Ccl5 (C-C motif chemokine ligand 5)
- Ccl8 (C-C motif chemokine ligand 8)
- Ccr5 (C-C motif chemokine receptor 5)
- Cd14 (CD14 antigen)
- Cd209a (CD209a antigen)
- Cd28 (CD28 antigen)
- Cd40 (CD40 antigen)
- Cd80 (CD80 antigen)
- Cd86 (CD86 antigen)
- Crp (C-reactive protein, pentraxin-related)
- Csf2 (colony stimulating factor 2 (granulocyte-macrophage))
- Cxcl1 (C-X-C motif chemokine ligand 1)
- Cxcl10 (C-X-C motif chemokine ligand 10)
- Cxcl2 (C-X-C motif chemokine ligand 2)
- Ddx60 (DExD/H box helicase 60)
- Duox1 (dual oxidase 1)
- Duox2 (dual oxidase 2)
- Egr1 (early growth response 1)
- Eif2ak2 (eukaryotic translation initiation factor 2-alpha kinase 2)
- Foxp2 (forkhead box P2)
- Gbp2b (guanylate binding protein 2b)
- H2-Eb1 (histocompatibility 2, class II antigen E beta)
- H2-M3 (histocompatibility 2, M region locus 3)
- Herc6 (hect domain and RLD 6)
- Ido1 (indoleamine 2,3-dioxygenase 1)
- Ifi27 (interferon, alpha-inducible protein 27)
- Ifi35 (interferon-induced protein 35)
- Ifi44 (interferon-induced protein 44)
- Ifi44l (interferon-induced protein 44 like)
- Ifih1 (interferon induced with helicase C domain 1)
- Ifit1bl1 (interferon induced protein with tetratricpeptide repeats 1B like 1)
- Ifit2 (interferon-induced protein with tetratricopeptide repeats 2)
- Ifit3 (interferon-induced protein with tetratricopeptide repeats 3)
- Ifitm3 (interferon induced transmembrane protein 3)
- Ifna5 (interferon alpha 5)
- Ifna6 (interferon alpha 6)
- Il10 (interleukin 10)
- Il12b (interleukin 12b)
- Il13 (interleukin 13)
- Il15 (interleukin 15)
- Il15ra (interleukin 15 receptor, alpha chain)
- Il17a (interleukin 17A)
- Il17ra (interleukin 17 receptor A)
- Il18 (interleukin 18)
- Il1a (interleukin 1 alpha)
- Il1b (interleukin 1 beta)
- Il1rn (interleukin 1 receptor antagonist)
- Il2 (interleukin 2)
- Il21 (interleukin 21)
- Il22 (interleukin 22)
- Il27 (interleukin 27)
- Il4 (interleukin 4)
- Il6 (interleukin 6)
- Irf5 (interferon regulatory factor 5)
- Irf7 (interferon regulatory factor 7)
- Isg15 (ISG15 ubiquitin-like modifier)
- Klrk1 (killer cell lectin-like receptor subfamily K, member 1)
- Lamp3 (lysosomal-associated membrane protein 3)
- Lrg1 (leucine-rich alpha-2-glycoprotein 1)
- Ly6e (lymphocyte antigen 6 family member E)
- Lyst (lysosomal trafficking regulator)
- Map3k8 (mitogen-activated protein kinase kinase kinase 8)
- Mapk8 (mitogen-activated protein kinase 8)
- Marco (macrophage receptor with collagenous structure)
- Mir146 (microRNA 146)
- Mmp9 (matrix metallopeptidase 9)
- Mx1 (MX dynamin-like GTPase 1)
- Ncr1 (natural cytotoxicity triggering receptor 1)
- Nos1 (nitric oxide synthase 1, neuronal)
- Nos2 (nitric oxide synthase 2, inducible)
- Oas1g (2'-5' oligoadenylate synthetase 1G)
- Oas2 (2'-5' oligoadenylate synthetase 2)
- Oas3 (2'-5' oligoadenylate synthetase 3)
- Oasl1 (2'-5' oligoadenylate synthetase-like 1)
- Or5an1 (olfactory receptor family 5 subfamily AN member 1)
- Parp12 (poly (ADP-ribose) polymerase family, member 12)
- Pik3cg (phosphatidylinositol-4,5-bisphosphate 3-kinase catalytic subunit gamma)
- Plac8 (placenta-specific 8)
- Plscr1 (phospholipid scramblase 1)
- Ppia (peptidylprolyl isomerase A)
- Prf1 (perforin 1 (pore forming protein))
- Ptgs2 (prostaglandin-endoperoxide synthase 2)
- Rigi (RNA sensor RIG-I)
- Ripk3 (receptor-interacting serine-threonine kinase 3)
- Rsad2 (radical S-adenosyl methionine domain containing 2)
- Rtp4 (receptor transporter protein 4)
- Saa1 (serum amyloid A 1)
- Sco2 (SCO2 cytochrome c oxidase assembly protein)
- Serping1 (serine (or cysteine) peptidase inhibitor, clade G, member 1)
- Sftpd (surfactant associated protein D)
- Siglec1 (sialic acid binding Ig-like lectin 1, sialoadhesin)
- Slc22a8 (solute carrier family 22 (organic anion transporter), member 8)
- Stat1 (signal transducer and activator of transcription 1)
- Stat2 (signal transducer and activator of transcription 2)
- Tdrd7 (tudor domain containing 7)
- Tlr2 (toll-like receptor 2)
- Tlr3 (toll-like receptor 3)
- Tmprss11d (transmembrane protease, serine 11d)
- Tmprss4 (transmembrane protease, serine 4)
- Tnf (tumor necrosis factor)
- Tnfaip6 (tumor necrosis factor alpha induced protein 6)
- Tnfrsf1a (tumor necrosis factor receptor superfamily, member 1a)
- Tnfsf10 (tumor necrosis factor (ligand) superfamily, member 10)
- Tor1b (torsin family 1, member B)
- Trem1 (triggering receptor expressed on myeloid cells 1)
- Trex1 (three prime repair exonuclease 1)
- Trim30a (tripartite motif-containing 30A)
- Tslp (thymic stromal lymphopoietin)
- Ube2l6 (ubiquitin-conjugating enzyme E2L 6)
- Ugcg (UDP-glucose ceramide glucosyltransferase)
- Xaf1 (XIAP associated factor 1)
- Xist (inactive X specific transcripts)
- Zcchc2 (zinc finger, CCHC domain containing 2)

Disease: influenza
A viral infectious disease that results in infection, located in respiratory tract, has material basis in Influenzavirus A (Alphainfluenzavirus), has material basis in Influenzavirus B (Betainfluenzavirus), or has material basis in Influenzavirus C (Gammainfluenzavirus), which are transmitted by droplet spread of oronasal secretions during coughing, sneezing, or talking from an infected person. It is a highly contagious disease that affects birds and mammals and has symptom chills, has symptom fever, has symptom sore throat, has symptom runny nose, has symptom muscle pains, has symptom severe headache, has symptom cough, and has symptom weakness.
Identifier: DOID:8469
Synonyms: flu; grippe; influenza with non-respiratory manifestation; influenza with other manifestations
Parent terms: is a respiratory system disease; is a Orthomyxoviridae Infections
Child terms with annotated genes: swine influenza (10); avian influenza (4); Human Influenza (116)
